Pathway: hydrogen sulfide biosynthesis II (mammalian)
Species: Homo sapiens
Database: Biocyc, Enrichment Map gene sets
Identifier: PWY66-426

Genes (2):
CBS, CTH
